Organism: Homo sapiens
Source: Probes & Drugs

Targets (5):
- HTR3D (5-hydroxytryptamine receptor 3D): biochemical pActivity 8.72
- HTR3A (5-hydroxytryptamine receptor 3A): biochemical pActivity 8.72
- HTR3C (5-hydroxytryptamine receptor 3C): biochemical pActivity 8.72
- HTR3E (5-hydroxytryptamine receptor 3E): biochemical pActivity 8.72
- HTR3B (5-hydroxytryptamine receptor 3B): biochemical pActivity 8.72

Compound: PD182754
